Organism: Danio rerio
Source: Alliance of Genome Resources disease annotations
Evidence codes: IEA electronic annotation

Associated genes (2):
- rps27.1 (ribosomal protein S27, isoform 1): implicated via orthology, IEA based on RPS27 (Hsa)
- rps27.2 (ribosomal protein S27, isoform 2): implicated via orthology, IEA based on RPS27 (Hsa)

Disease: Diamond-Blackfan anemia 17
A Diamond-Blackfan anemia that has material basis in heterozygous mutation in the RPS27 gene on chromosome 1q21.3.
Identifier: DOID:0111880
Synonyms: DBA17; RPS27-RELATED CONDITION; RPS27-related Diamond-Blackfan anemia
Parent terms: is a autosomal dominant disease; is a Diamond-Blackfan anemia
